# Cell line expression cluster 37: Non-specific - mRNA processing

Organism: Homo sapiens
Source: Human Protein Atlas

Genes (355):
LRRC8B SZT2 UBE4B PSRC1 DNTTIP2 MRTO4 XKR8 PEF1 STXBP3 SCMH1 PNRC2 USP48 STK40 DFFA CEPT1 ATAD3A SLC25A33 CAPZA1 AKR7A2 SLC71A1 NFYC CPT2 RBMXL1 ZRANB2 SSU72
OMA1 PSMB2 VPS13D WDR77 MRPS15 PPIH C1orf159 NMNAT1 POMGNT1 VANGL1 BSDC1 RNF11 SRSF11 CPTP ICMT DFFB PIGV PRPF38B LYPLA2 TOE1 EMC1 BTF3L4 STRIP1 MUTYH SDHB
PIGK TXLNA SVBP GTF2B MACF1 KDM1A RTCA MMACHC NDUFS5 ELOA ZFP69 CENPS-CORT PHTF1 RCC1 MKNK1 NCDN RER1 PUSL1 RLF PARK7 PSMA5 STIL INPP5B HIPK1 RCC2
ATAD3B STX12 TCEANC2 PARS2 UBE2J2 HP1BP3 GLMN MTF2 CLCC1 SASS6 WDR3 TM2D1 MYCBP LZIC WARS2 SRRM1 THRAP3 SIKE1 RSC1A1 SLC30A7 CZIB C1orf174 PTBP2 KIAA0319L MAN1A2
WDR47 TMEM222 USP33 GNL2 NPHP4 SNX7 SH3GLB1 DNAJC11 TMEM69 C1orf52 DNAJC8 RRAGC CLSTN1 ARID1A PRMT6 TTLL7 TMED5 TPRG1L SALL3 MED8 GMEB1 C1orf216 C1orf122 ALG14 WRAP73
SRSF4 PUM1 MTOR KTI12 HSPB3 ZNF644 CDCA8 ZYG11B SLC25A24 MAP3K6 TYW3 ZMYM1 NOC2L GPATCH3 EXOSC10 ZNF362 UBXN11 GALE ZNHIT6 ATP5PB PPP1R8 GPN2 PKN2 DPH2 DR1
FBXO42 SERBP1 CSDE1 DNAJC16 INTS11 CCDC18 CMPK1 SNIP1 CDC20 TMEM39B MEAF6 EXO5 UBIAD1 CTBS DMAP1 UQCRH EIF2B3 RPP21 SZRD1 HECTD3 SMIM12 BCAS2 TMCO4 COA7 SNRNP40
AIRIM TRMT13 VAMP3 FAAP20 PHACTR4 AGO3 TRNAU1AP MUL1 CEP85 ZFP69B STPG1 AKIRIN1 EFCAB7 ZBTB17 EBNA1BP2 SLC35E2B KPNA6 TMEM59 EFCAB14 STMN1 ATPAF1 CDC7 NOL9 TRIM33 CPLANE2
ZZZ3 GNG5 OSBPL9 DEPDC1 RPA2 UTP11 MYSM1 TARDBP NADK GNG12 DDI2 TMEM201 LRRC42 ODF2L SPEN UBR4 DHDDS LRRC41 USP1 EVI5 PITHD1 AKR1A1 MTF1 FAM76A CYB5R5
ATP13A2 NDC1 CAP1 NRAS IFT25 MECR ZMYM4 CDC42 ABCD3 PABPC4 SLFNL1 HMGN2 CDK11B ENSG00000289694 NASP GNB1 GPBP1L1 KLHL17 LRIG2 SH3BGRL3 B4GALT2 KIF2C MRPL37 CAPZB FPGT
LRRC47 NUDC PRPF38A RERE CEP104 AURKAIP1 DDX20 CENPS EIF4G3 SF3A3 SELENOF SLC35A3 CC2D1B MAGOH ORC1 GDAP2 RUNX1T1 ATP6V0B SEC22B FAF1 SKI KIF1B EXTL2 AK2 AUNIP
IPO13 HMGCL C1orf50 YBX1 ZNF691 CYB561D1 NECAP2 SCP2 TMEM167B CTPS1 KLHL21 ENSG00000274944 PDIK1L IQCC TMSB10 TAF13 ZNF593 LRRC8D ST7L PHF13 TMEM234 MGA EIF3I SRM RSBN1
TTC4 ZBTB48 KDM4A PLEKHM2 MED18 TTF2 ATXN7L2 CLCN6 ELOVL1 KLHL27 MICOS10 ANKRD13C RWDD3 YTHDF2 TMEM132D RPS6KA1 MTFR1L SDF4 WASF2 GNAI3 KIAA2013 MFN2 FOXJ3 ADPRS ZFYVE9
ACOT7 YRDC MAP7D1 DVL1 PEX14 TUT4 TSLIG1 LAMTOR5 MIGA1 LRRC40 HNRNPR CLSPN RPF1 ERI3 ZSCAN20 NSUN4 MIER1 MRPL20 AMPD2 CAMTA1 ZNF684 RBBP4 CASZ1 WDTC1 KYAT3
USP24 ZMPSTE24 RABGGTB TRAPPC3 ENSG00000283761
